Organism: Rattus norvegicus
Source: miEAA, GO Annotations indirect mature

microRNAs (1):
- rno-miR-18a-5p

microRNA set: peptidyl-arginine N-methylation (GO:0035246)
